Organism: Homo sapiens
Source: Harmonizome dataset GO Cellular Component Annotations 2015
Set type: cellular component

Genes (38):
ADRA2C, AQP1, ATP6V0D1, BIN1, CCL2, CDH1, CDH8, CHRM1, CHRM3, CRHBP, DIXDC1, DRD2, ELK1, EPHA4, FKBP1A, GLUL, GOT1, GPER1, ITGA2, KCNA1, KCNA2, KCNC3, KCNC4, KCNIP3, NPFF,
OPRD1, PACSIN1, RAB5A, RGS10, SEPTIN6, SEPTIN7, SLC32A1, SLC9A6, SNCG, SRI, TANC1, UCN, UCN3

Set: axon terminus
Terminal inflated portion of the axon, containing the specialized apparatus necessary to release neurotransmitters. The axon terminus is considered to be the whole region of thickening and the terminal button is a specialized region of it. (Gene Ontology, GO_0043679)
Link: http://amigo.geneontology.org/amigo/term/GO:0043679
